Squamous Papilloma Of The Larynx
Homo sapiens, Harmonizome dataset DisGeNET Gene-Disease Associations

Link: https://www.disgenet.org/browser/0/1/0/C0240164
Set type: disease
Association: gene-disease associations curated from genetic association studies
Measurement: genetic association by data aggregation from genome-wide association and other genetic association studies

Genes (17):
BCL2, CDKN1A, CDKN1B, CIB1, DCTN6, EGFR, HLA-DQA1, IFI27, MKI67, PCNA, PSMD9, PTEN, TICAM2, TMED7, TMED7-TICAM2, TP53, ZNRD2
